increased liver glycogen level
Mus musculus, Mouse Genome Informatics, Mammalian Phenotype annotations of single-gene genotypes

greater than the normal concentration of a readily converted carbohydrate reserve in liver

Identifier: MP:0010400
Synonyms: increased hepatic glycogen level
Parent terms: is a increased glycogen level; is a abnormal liver glycogen level

Genes whose perturbation gives this phenotype (35):
- Lifr (LIF receptor alpha): Lifr<tm1Imx>/Lifr<tm1Imx> PMID:7789261
- Grb10 (growth factor receptor bound protein 10): Grb10<Gt(Betageo)1Ward>/Grb10<+> PMID:12829789
- Dnajc15 (DnaJ heat shock protein family (Hsp40) member C15): Dnajc15<Gt(RRN226)Byg>/Dnajc15<Gt(RRN226)Byg> PMID:23530063
- Gaa (glucosidase, alpha, acid): Gaa<tm1Rabn>/Gaa<tm1Rabn> PMID:27358407
- Phkb (phosphorylase kinase beta): Phkb<em1(IMPC)J>/Phkb<+> PMID:36077341
- G6pc1 (glucose-6-phosphatase catalytic subunit 1): G6pc1<tm1Jyc>/G6pc1<tm1Jyc> PMID:8640227; G6pc1<tm2.2Jyc>/G6pc1<tm2.2Jyc> PMID:19548314; G6pc1<em1Jyc>/G6pc1<em1Jyc> PMID:33359667
- Hsd11b1 (hydroxysteroid 11-beta dehydrogenase 1): Hsd11b1<tm1Yko>/Hsd11b1<tm1Yko> PMID:9405715
- Scg5 (secretogranin V): Scg5<tm1Led>/Scg5<tm1Led> PMID:12021197
- Fnip1 (folliculin interacting protein 1): Fnip1<LPAB.1>/Fnip1<LPAB.1> PMID:22608497
- Tub (TUB bipartite transcription factor): Tub<tub>/Tub<tub>
- Gjb1 (gap junction protein, beta 1): Gjb1<tm1Kwi>/Y PMID:8790370
- Eif2ak3 (eukaryotic translation initiation factor 2 alpha kinase 3): Eif2ak3<tm1Drc>/Eif2ak3<tm1Drc> PMID:11997520
- Ncoa3 (nuclear receptor coactivator 3): Ncoa3<tm1.1Bwo>/Ncoa3<tm1.1Bwo> PMID:20534466
- Serac1 (serine active site containing 1): Serac1<em1Bcgen>/Serac1<em1Bcgen> PMID:35235340
- Atxn2 (ataxin 2): Atxn2<tm1.1Aub>/Atxn2<tm1.1Aub> PMID:18250099
- Gsk3a (glycogen synthase kinase 3 alpha): Gsk3a<tm1.1Jrw>/Gsk3a<tm1.1Jrw> PMID:17908561
- Man2c1 (mannosidase, alpha, class 2C, member 1): Man2c1<tm1.1Tbec>/Man2c1<tm1.1Tbec> PMID:24550399
- Slc37a4 (solute carrier family 37 (glucose-6-phosphate transporter), member 4): Slc37a4<tm1Jyc>/Slc37a4<tm1Jyc> PMID:12925567
- Pygl (liver glycogen phosphorylase): Pygl<tm1a(KOMP)Wtsi>/Pygl<tm1a(KOMP)Wtsi> PMID:31701076
- Cav1 (caveolin 1, caveolae protein): Cav1<tm1Mls>/Cav1<tm1Mls> PMID:22326219
- Mlxipl (MLX interacting protein-like): Mlxipl<tm1Kuy>/Mlxipl<tm1Kuy> PMID:15118080
- Gnmt (glycine N-methyltransferase): Gnmt<tm1Ymac>/Gnmt<tm1Ymac> PMID:17937387
- Aida (axin interactor, dorsalization associated): Aida<tm1.1Scli>/Aida<tm1.1Scli> PMID:29617643
- Lepr (leptin receptor): Lepr<db-9J>/Lepr<db-9J>
- Fgf21 (fibroblast growth factor 21): Fgf21<tm1Emf>/Fgf21<tm1Emf> PMID:19819944
- Afp (alpha fetoprotein): Afp<tm1(Cebpa)Ndw>/Afp<+> PMID:16288022
- Mirc36: Mirc36<tm1.1Jcav>/Mirc36<+> PMID:25124681
- Dhtkd1 (dehydrogenase E1 and transketolase domain containing 1): Dhtkd1<tm1Zgwg>/Dhtkd1<tm1Zgwg> PMID:29661920
- Pnpla7 (patatin-like phospholipase domain containing 7): Pnpla7<tm1.2Murm>/Pnpla7<tm1.2Murm> PMID:36719796
- Cthrc1 (collagen triple helix repeat containing 1): Cthrc1<tm1Vli>/Cthrc1<tm1Vli> PMID:23056600
- Crebbp (CREB binding protein): Crebbp<tm1Few>/Crebbp<tm1Few> PMID:15146178; Crebbp<tm1Few>/Crebbp<+> PMID:15146178
- Adra1b (adrenergic receptor, alpha 1b): Adra1b<tm1Cta>/Adra1b<tm1Cta> PMID:14581480
- Gbe1 (1,4-alpha-glucan branching enzyme 1): Gbe1<tm1Hoa>/Gbe1<tm1Hoa> PMID:21856731; Gbe1<tm2Hoa>/Gbe1<tm2Hoa> PMID:26385640; Gbe1<tm2.1Hoa>/Gbe1<tm2.1Hoa> PMID:26385640
- Nhlrc1 (NHL repeat containing 1): Nhlrc1<tm1Bmin>/Nhlrc1<tm1Bmin> PMID:21077101
- Agl (amylo-1,6-glucosidase, 4-alpha-glucanotransferase): Agl<tm1Geno>/Agl<tm1Geno> PMID:25092169; Agl<tm1a(EUCOMM)Wtsi>/Agl<tm1a(EUCOMM)Wtsi> PMID:24613482
